Gene set: cas
Species: Homo sapiens
Database: Harmonizome dataset GeneRIF Biological Term Annotations
Set type: biological term
Association: gene-biological term associations from literature-supported statements describing functions of genes
Measurement: association by literature curation

Genes (22):
ABI1, ABL1, ANP32A, APAF1, BCAR1, CASR, CASS4, CDH1, CRP, CSE1L, FOXP2, HSPA4, IL17A, IL6, KPNA1, MANBA, MIR146A, MMP3, NEDD9, PTK2, SH2D3C, STAT5A
